Organism: Caenorhabditis elegans
Source: WormEnrichr library GO Cellular Component AutoRIF
Set type: genes linked to the term through PubMed papers that mention both

Genes (14):
sas-5, zyg-9, cgh-1, pph-4.2, spd-2, rsa-2, plk-1, sas-6, spd-5, rsa-1, ccep-290, tpxl-1, pph-4.1, zyg-1

Set: pericentriolar material (GO:0000242)
